Organism: Caenorhabditis elegans
Source: WormBase phenotype annotations

Genes whose perturbation gives this phenotype (9):
- cul-2 (Cullin-2): (allele) WBPaper00003469
- dhc-1 (Dynein heavy chain, cytoplasmic): (RNAi) WBPaper00037907
- dyrb-1 (Dynein light chain roadblock): (RNAi) WBPaper00037907
- goa-1 (Guanine nucleotide-binding protein G(o) subunit alpha): (RNAi) WBPaper00053799
- gpa-16 (Guanine nucleotide-binding protein alpha-16 subunit): (RNAi) WBPaper00053799
- rot-1: (allele) WBPaper00003469
- rsa-1 (Serine/threonine-protein phosphatase 2A regulatory subunit rsa-1): (RNAi) WBPaper00038214
- tbb-2 (Tubulin beta-2 chain): (allele) WBPaper00003469
- tbg-1 (Tubulin gamma chain): (allele) WBPaper00003469

Phenotype: centration defective early emb
The coordinated movement during prophase of the two centrosomes and the two pronuclei towards the center of the one cell embryo is abolished.
Identifier: WBPhenotype:0001353
Parent terms: is a pronuclear migration defective early emb
